# Recruitment of mitotic centrosome proteins and complexes

Organism: Homo sapiens
Source: Harmonizome dataset Reactome Pathways 2014
Set type: pathway

Genes (72):
- CEP192 (centrosomal protein 192)
- PLK1 (polo like kinase 1)
- SSNA1 (SS nuclear autoantigen 1)
- DCTN1 (dynactin subunit 1)
- CEP63 (centrosomal protein 63)
- HAUS2 (HAUS augmin like complex subunit 2)
- ALMS1 (ALMS1 centrosome and basal body associated protein)
- CEP41 (centrosomal protein 41)
- AKAP9 (A-kinase anchoring protein 9)
- TUBGCP5 (tubulin gamma complex component 5)
- TUBGCP2 (tubulin gamma complex component 2)
- CNTRL (centriolin)
- CEP290 (centrosomal protein 290)
- CEP78 (centrosomal protein 78)
- CKAP5 (cytoskeleton associated protein 5)
- HSP90AA1 (heat shock protein 90 alpha family class A member 1)
- TUBB4B (tubulin beta 4B class IVb)
- NDE1 (nudE neurodevelopment protein 1)
- TUBGCP6 (tubulin gamma complex component 6)
- CEP164 (centrosomal protein 164)
- DCTN3 (dynactin subunit 3)
- OFD1 (OFD1 centriole and centriolar satellite protein)
- NINL (ninein like)
- CLASP1 (cytoplasmic linker associated protein 1)
- DYNLL1 (dynein light chain LC8-type 1)
- YWHAE (tyrosine 3-monooxygenase/tryptophan 5-monooxygenase activation protein epsilon)
- TUBA4A (tubulin alpha 4a)
- TUBB4A (tubulin beta 4A class IVa)
- TUBGCP4 (tubulin gamma complex component 4)
- CEP70 (centrosomal protein 70)
- PCNT (pericentrin)
- TUBG2 (tubulin gamma 2)
- TUBB (tubulin beta class I)
- CSNK1E (casein kinase 1 epsilon)
- PCM1 (pericentriolar material 1)
- CEP152 (centrosomal protein 152)
- CEP250 (centrosomal protein 250)
- CDK1 (cyclin dependent kinase 1)
- YWHAG (tyrosine 3-monooxygenase/tryptophan 5-monooxygenase activation protein gamma)
- DCTN2 (dynactin subunit 2)
- CETN2 (centrin 2)
- CEP72 (centrosomal protein 72)
- ODF2 (outer dense fiber of sperm tails 2)
- SFI1 (SFI1 centrin binding protein)
- CDK11A (cyclin dependent kinase 11A)
- PRKACA (protein kinase cAMP-activated catalytic subunit alpha)
- DYNC1H1 (dynein cytoplasmic 1 heavy chain 1)
- CDK5RAP2 (CDK5 regulatory subunit associated protein 2)
- MAPRE1 (microtubule associated protein RP/EB family member 1)
- NEK2 (NIMA related kinase 2)
- PPP2R1A (protein phosphatase 2 scaffold subunit Aalpha)
- ACTR1A (actin related protein 1A)
- PRKAR2B (protein kinase cAMP-dependent type II regulatory subunit beta)
- CEP76 (centrosomal protein 76)
- CSNK1D (casein kinase 1 delta)
- DYNC1I2 (dynein cytoplasmic 1 intermediate chain 2)
- CEP135 (centrosomal protein 135)
- TUBG1 (tubulin gamma 1)
- TUBA1A (tubulin alpha 1a)
- CDK11B (cyclin dependent kinase 11B)
- CEP43 (centrosomal protein 43)
- CCNB1 (cyclin B1)
- SDCCAG8 (SHH signaling and ciliogenesis regulator SDCCAG8)
- CCP110 (centriolar coiled-coil protein 110)
- NEDD1 (NEDD1 gamma-tubulin ring complex targeting factor)
- PAFAH1B1 (platelet activating factor acetylhydrolase 1b regulatory subunit 1)
- CEP131 (centrosomal protein 131)
- TUBGCP3 (tubulin gamma complex component 3)
- CEP57 (centrosomal protein 57)
- NUMA1 (nuclear mitotic apparatus protein 1)
- PLK4 (polo like kinase 4)
- CPAP (centrosome assembly and centriole elongation protein)

Link: http://www.reactome.org/PathwayBrowser/#/R-HSA-380270
